GO Biological Process 2018
Organism: Saccharomyces cerevisiae
Source: YeastEnrichr
Each entry lists genes annotated to a Gene Ontology biological process.

## glutathione catabolic process (GO:0006751)
Genes: GCG1, ECM38, DUG1, DUG2, DUG3

## regulation of chromatin organization (GO:1902275)
Genes: ISW1, HIR2, SET1, JHD2, SET2, HIR1, PAF1, CHD1

## ribosome disassembly (GO:0032790)
Genes: DOM34, HBS1, MEF2, RLI1, YCL001W-B, YCL001W-A

## YPT6
Genes: DID2, VPS30, DID4, BOS1, YPT1, VPS35, VPS38

## protein insertion into mitochondrial membrane from inner side (GO:0032979)
Genes: MSS2, MBA1, BCS1, COX18, OXA1, PNT1

## free ubiquitin chain polymerization (GO:0010994)
Genes: UFD4, HUL5, RAD5, MMS2, UBC13

## 5-phosphoribose 1-diphosphate biosynthetic process (GO:0006015)
Genes: PRS3, PRS2, PRS5, PRS4, PRS1

## protein localization to vacuole (GO:0072665)
Genes: YPT7, MEH1, EGO2, VAC7, GTR1, GTR2

## riboflavin biosynthetic process (GO:0009231)
Genes: RIB2, RIB3, RIB1, RIB7, RIB4, RIB5

## cellular response to alkaline pH (GO:0071469)
Genes: RIM21, FRT2, FRT1, CRZ1, MSN2, RIM101, MSN4

## positive regulation of transcription from RNA polymerase II promoter in response to nitrogen starvation (GO:0036278)
Genes: GCN4, GAT1, BCY1, GLN3, MSN2, MSN4

## glucose transmembrane transport (GO:1904659)
Genes: HXT7, SNF3, HXT5, MTH1, HXT3, HXT1, HXT2

## positive regulation of transcription from RNA polymerase II promoter in response to arsenic-containing substance (GO:0061395)
Genes: YAP1, ARR1, RPN4, MSN2, MSN4

## positive regulation of transcription from RNA polymerase II promoter in response to glucose starvation (GO:0061406)
Genes: YAK1, BCY1, RIM15, MSN2, MSN4

## regulation of translational elongation (GO:0006448)
Genes: HYP2, ANB1, GCN20, DHH1, EFT1, TRM9, EFT2, GCN1

## protein localization to chromatin (GO:0071168)
Genes: CSE4, TFC3, SCC4, SCC2, HAP1, RAP1

## negative regulation of transcription involved in G1/S transition of mitotic cell cycle (GO:0071930)
Genes: HIR3, NRM1, WHI5, YHP1, YOX1, FKH1, FKH2

## mRNA destabilization (GO:0061157)
Genes: WHI3, WHI4, NGR1, XRN1, CTH1, TIS11

## protein import into peroxisome matrix, docking (GO:0016560)
Genes: PEX17, PEX9, PEX5, PEX7, PEX13, PEX14

## positive regulation of phosphatase activity (GO:0010922)
Genes: SPO7, KES1, YPI1, OSH3, NEM1

## 2-micrometer plasmid partitioning (GO:0030543)
Genes: CSE4, BIK1, BIM1, SCC2, KIP1

## protein localization to endosome (GO:0036010)
Genes: YPT52, VPS21, VPS9, MUK1, BRO1

## coenzyme A biosynthetic process (GO:0015937)
Genes: CAB4, CAB3, SIS2, CAB2, CAB1, VHS3, CAB5

## response to acidic pH (GO:0010447)
Genes: SLT2, SPI1, RGD1, BCK1, MID2, MSN4

## cytochrome complex assembly (GO:0017004)
Genes: CBT1, COX15, CYC3, CYC2, CYT2

## mRNA stabilization (GO:0048255)
Genes: HEK2, CBT1, ATP25, IGO1, MGA2

## histone H3-K79 methylation (GO:0034729)
Genes: UBP8, SWD2, DOT1, SUS1, HHF2, HHF1

## inositolphosphoceramide metabolic process (GO:0006673)
Genes: IPT1, KEI1, TLG2, SCS7, SUR1, AUR1

## cellular sphingolipid homeostasis (GO:0090156)
Genes: ORM2, ORM1, VPS52, VPS51, VPS54, VPS53

## ribose phosphate biosynthetic process (GO:0046390)
Genes: SHB17, PRS3, PRS2, PRS5, PRS4, PRS1

## triglyceride catabolic process (GO:0019433)
Genes: YPR147C, AYR1, TGL4, TGL3, TGL2, LPX1

## regulation of Rho protein signal transduction (GO:0035023)
Genes: BAG7, BEM3, SAC7, BEM2, PXL1, LRG1, TOR2

## N-terminal peptidyl-methionine acetylation (GO:0017196)
Genes: NAT2, NAT3, MAK3, NAT1, MDM20

## mitochondrial electron transport, succinate to ubiquinone (GO:0006121)
Genes: SHH4, SDH9, SHH3, SDH4, SDH5, TIM18, SDH3, SDH1

## hydrogen ion transmembrane transport (GO:1902600)
Genes: VMA3, SIA1, MDM38, PMA2, VNX1, PMA1, MRX19, YLH47

## regulation of meiotic DNA double-strand break formation (GO:1903341)
Genes: SLX4, YCS4, SWD3, SET1, YCG1, SPP1, SMC2

## trehalose metabolism in response to stress (GO:0070413)
Genes: TSL1, HSP104, TPS3, TPS2, TPS1

## 'de novo' NAD biosynthetic process from tryptophan (GO:0034354)
Genes: BNA5, BNA4, BNA2, BNA1, BNA6

## tRNA gene clustering (GO:0070058)
Genes: YCS4, SCC2, YCG1, SMC4, BRN1, SMC2, ECO1

## nuclear pore complex assembly (GO:0051292)
Genes: RTN1, NUP157, DYN2, NIC96, KAP95, NUP170, YOP1

